# N-acylphosphatidylethanolamine metabolic process

Organism: Homo sapiens
Source: Harmonizome dataset GO Biological Process Annotations 2023
Set type: biological process
Association: gene-biological process associations from curated gene annotations
Measurement: association by literature curation

Genes (9):
PLAAT1 PLAAT5 ABHD4 PLA2G4E PLAAT3 NAPEPLD NAAA PLAAT4 PLAAT2

Link: http://amigo.geneontology.org/amigo/term/GO_0070292
